Organism: Mus musculus
Source: miEAA, miRBase Cluster precursor

microRNAs (3):
mmu-let-7a-2, mmu-mir-100, mmu-mir-125b-1

microRNA set: chr9 41531425 41582002
